C3orf70 (Homo sapiens): relations recorded in curated interaction databases

C3orf70 interacts with RBM3 (BioGRID) [PMID 26472337]; WWP2 (BioGRID) [PMID 35331737].